PMC7734207 F2
Homo sapiens, Enrichr library PFOCR Pathways 2023

Study: PMC7734207
Set type: genes read from a pathway figure of a published paper
Resource: https://pfocr.wikipathways.org/

Genes (22):
SOCS3 MYC STAT3 IFNGR2 TCF4 JAK2 APAF1 APC STAT1 TSC2 CCND1 IFNGR1 FOXM1 AXIN2 TSC1 PTEN RHEB BAD FRAT1 PLP2 BAX FZD4
